Organism: Mus musculus
Source: miEAA, miRWalk GO mature

microRNAs (7):
- mmu-miR-124-3p
- mmu-miR-149-5p
- mmu-miR-181a-5p
- mmu-miR-181b-5p
- mmu-miR-206-3p
- mmu-miR-541-5p
- mmu-miR-7b-5p

microRNA set: GO0008191 metalloendopeptidase inhibitor activity
